Transcription factor: ZBTB1 (zinc finger and BTB domain containing 1)
Species: Homo sapiens
Database: ChEA3 tissue library, osteoblast
Content: genes co-expressed with the factor in samples of this tissue

Co-expressed genes (300):
ZNF12 MON2 ZXDB POLI RNF139 BRD10 CASD1 BRAF ZNF800 ZMYM2 TRAPPC11 BCLAF3 EPS15 MORC3 TNKS TMEM106B FBXL3 UBN2 UBE4A PPM1A ZC3H11A GPATCH2L KMT2C ARB2A FRS2
MKLN1 ZNF436 ZNF148 PSEN1 DMXL1 HECTD1 KRIT1 PAN3 SLC66A3 RALGAPA1 SPG11 SLC25A36 ANKRD12 PIK3CA USP34 INO80D TM9SF2 MIER1 DENND4C NCOA2 XRN1 TRIM13 PKN2 ZMYM5 RCOR3
COG3 SNX13 SOS1 SMAD4 ANKIB1 ZFYVE9 HCFC2 ZBTB41 NHLRC2 PFN1P2 TRPC1 ZNF780B ESYT2 FBXL4 VPS50 PCNX1 KMT2E BRWD1 FBXO3 MAP3K2 ZNF160 ZNF33A SNX14 CDK13 WDFY3
SAMD8 SCYL3 ZKSCAN8 ZNF441 HELZ TMEM260 CAPN7 WASHC4 ASH1L ZNF91 AGGF1 ARFGEF1 SETX ZNF638 SIKE1 ATF2 CDC42BPA PTAR1 CHIC1 FNDC3B ZYG11B KCTD18 UBE3A TBC1D23 GCC2
MICU3 SENP6 MYO9A DCAF10 ECPAS OSMR CHD9 EIF2AK3 DCUN1D4 ARIH1 ZBTB11 SPRED1 AASDH ZKSCAN1 ZNF140 ARID4B DNAJC13 RUFY2 TASOR ZNF292 ATP11B S100PBP APPBP2 DOP1A BPTF
BLTP1 ATG2B LCA5 ELK4 TOR1AIP1 SNRK ZNF615 GLG1 DNAJB14 ZNF84 PHC3 ZNF354C TBC1D5 TAOK1 ACAP2 CPNE3 ARHGAP12 MED13 MED23 BMS1P2 CEP85L GPBP1L1 ZNF518A LPGAT1 ZNF708
PHKB STT3B MPDZ UBXN7 UBR2 TDRD3 SOS2 JMY CEP350 RP11-632K20.7 TMCC1 SPPL2A JMJD1C FBXO25 LONP2 STAM2 BMPR2 VPS13D PRKAR1A SPOPL ITSN2 ATM MYO1E TTBK2 VWA8
FCHO2 TRAPPC8 KLHDC1 TENT2 RALGAPA2 HOOK3 WDR11 CARF AGO4 GOLM2 ZMYM4 EPM2AIP1 KLHL27 RB1CC1 KLHL9 ZNF75D CLDN18 ZNF417 SH3YL1 PHF20L1 TTC14 DMTF1 NF1 AKAP11 HACE1
MLH3 RNF103 SLC30A7 AKAP9 TRIP11 SPAST TTC3 MARCHF7 IL13RA1 RBMS3 DENND1B RUFY3 KIDINS220 STRN SKIC3 HEATR5B CASK RLF ETAA1 ZNF236 SMG1 CEPT1 CPLANE1 ZC2HC1A MRPS31P5
BTBD8 CSNK1G3 CCNT2 TMED10 BTAF1 ARHGAP5 DENND4A BNIP2 FBXO42 SGPP1 EXOC8 RAB3GAP2 USP45 KDM4C LMBR1 MIB1 PCMTD1 ATXN7 KDM7A RBM12B SKIL USP24 EFCAB13 FBN1 VPS13B
DDX6 GSK3B PIKFYVE RPS6KB1 SCAF8 ANKRD36 ZNF841 CRYBG3 TTC21B RESF1 ZDHHC20 PLG RAPGEF2 MFSD8 PIAS1 SPATA6 ZFP90 RNMT PTEN RIC1 HYCC2 ATMIN RP11-274B21.1 VGLL3 GTF2A1
ARID4A PARGP1 ULK2 USP9X BBX BAG5 N4BP2L2 BMI1 DDHD1 SS18 TOGARAM1 TMX4 DHX32 NAA30 NAALADL2 ZNF623 PPP3CA ANKRD18EP APPL1 RAB11FIP1P1 RSPRY1 SEL1L FER RO60 XPR1
